PMC6744561-41467 2019 12125 MOESM8 ESM.xlsx-SEs In MCF10DCIS-TCF7 cells-Enhancer To Gene TCF7
Homo sapiens, Enrichr library Rummagene transcription factors

Study: PMC6744561
Set type: gene sets mined from supplementary tables of open-access papers
Resource: https://rummagene.com/

Genes (698):
ABCC2, ABCC3, ABHD17C, ABLIM3, ACBD6, ACOT7, ACSF2, ACTG1, ACTN1, ACTN4, ADAM17, ADD3, ADGRF1, ADGRF3, ADGRG1, ADGRG7, ADGRL3, ADK, ADORA2B, AFAP1, AHCYL1, AHNAK, AK4, AK4P3, AKIRIN2,
ALOX5AP, AMIGO2, AMOTL2, ANKRD2, ANP32A, ANP32B, ANP32CP, ANPEP, ANXA1, ANXA11, ANXA2, ANXA2P2, ANXA3, AP1S3, APBB2, APOLD1, APP, ARF6, ARHGAP12, ARHGAP18, ARHGAP29, ARHGEF2, ARHGEF4, ARID1A, ARL4A,
ARL6IP5, ASB7, ATG5, ATL2, ATP1A1, ATP2A2, ATP2B4, ATXN1, AZIN1, B3GNT5, B4GALT1, B4GALT5, BAG3, BAIAP2, BCAR3, BCL11A, BCL2L1, BCL2L13, BCL3, BCL9L, BDH1, BEND3, BHLHE40, BICD2, BICRA,
BIRC3, BNC1, BRD2, BRD4, BTC, CALML3, CAPN2, CAPNS2, CARD10, CAST, CAV1, CAVIN2, CCDC12, CCDC88C, CCDC9B, CCL20, CCNY, CD109, CD180, CD28, CD44, CD59, CD9, CDC25B, CDC42BPG,
CDC42EP3, CDC42EP4, CDC42SE2, CDH1, CDH3, CDK6, CDKN1A, CDKN2C, CDKN3, CFLAR, CHD9, CHMP1B, CHST3, CHST5, CHST6, CIDEC, CITED4, CLDN1, CLDN10, CLDN4, CLIP4, CLMP, CLXN, CMIP, CMTM7,
CNBP, COA6, COL17A1, COL4A1, COMTD1, CRADD, CRIM1, CROCC, CRTAM, CRYBB3, CSNK1A1, CSNK1D, CSNK1E, CSTA, CTBP2, CTNNA1, CTNNBIP1, CTNND1, CTSB, CUEDC1, CXCL1, CXCL2, CXCL3, CXXC5, CYP1B1,
CYP24A1, CYTH1, DCBLD2, DDIT4, DDR1, DDX42, DENND10, DENND10P1, DIP2B, DKK1, DLG5, DLX2, DNAJB12, DNAJB6, DSP, DST, DSTN, DTNBP1, DUSP1, DUSP4, DUSP6, EEF1A1, EEF1A1P5, EEF2K, EEIG1,
EFNA5, EFNB2, EGFR, EGR1, EHD2, EHD4, EHF, EIF1, ELF3, ELK3, ELOB, ENC1, ENO1, ENSA, EPAS1, EPHA2, EPHB4, EREG, ERF, ERRFI1, ESRRG, ESYT2, ETAA1, ETS2, ETV4,
ETV6, EXT1, F11R, FAM110C, FAM53B, FASN, FAT2, FAXDC2, FBLN1, FBXW10, FBXW10B, FEM1B, FGD6, FGFBP1, FHL2, FKBP5, FLNB, FNDC3B, FOS, FOSL1, FOSL2, FOXK2, FOXO3, FOXP1, FRMD4B,
FRMD6, FSCN1, FTO, GADD45A, GAPDH, GAREM1, GATA3, GPC1, GPR87, GPRC5A, GRAMD2A, GRAMD2B, GRHL2, GRK2, GSK3B, GSR, GSS, H2AC4, H2AC8, HAS3, HAUS6, HDGF, HES1, HEXIM2, HIF1A,
HK1, HK2, HMGA2, HNRNPF, HNRNPL, HPCAL1, HPS5, HSP90AA1, HSP90AA4P, HSPA9, HSPB1, ID1, ID3, IDH2, IER2, IER3, IER5, IFNGR2, IKBKB, IL1A, IL1RAP, IL20RB, IL4R, IL6R, INF2,
IQGAP1, IRF2, IRF2BP2, IRF2BPL, IRS2, IRX2, IRX4, IRX5, ITGA2, ITGA3, ITGA6, ITGB1, ITGB4, ITGB6, ITGB8, ITPRIP, IYD, JADE2, JPT1, JUNB, KANK1, KAZALD1, KCMF1, KCNK5, KCTD1,
KCTD4, KIRREL1, KLF13, KLF16, KLF5, KLF6, KLHDC4, KLRC4-KLRK1, KLRK1, KNSTRN, KRR1, KRT15, KRT5, KRT7, KRT8, KRT80, KRT81, LAMA3, LAMA5, LAMB3, LAMC2, LASP1, LBR, LDHAL6A, LDHAL6B,
LDLR, LGALS3, LGALS3BP, LHFPL7, LIF, LIMK2, LMNA, LMOD3, LPIN1, LRATD2, LRIG3, LRP5, LTBP2, LURAP1L, LZTS2, MACF1, MAP7D1, MAPK4, MAPK6, MAPKBP1, MARVELD1, MAT2A, MBNL1, MBNL2, MBP,
MCL1, MCTS2, MDM2, MFSD2A, MGME1, MICAL2, MICALL1, MIDEAS, MINK1, MKNK2, MLXIP, MMP14, MMP28, MNT, MPRIP, MPZL1, MRPS10, MRPS16, MRTFA, MSGN1, MSL2, MTFP1, MTHFD1L, MTHFD2, MTMR2,
MTSS2, MYH9, MYLK, MYO18A, MYOF, MYOZ2, NAA20, NAP1L4, NAV2, NCOR2, NDFIP2, NDST1, NEBL, NECTIN1, NEDD4, NEDD4L, NEMP2, NEURL1, NFE2L1, NFIB, NFKBIA, NHSL1, NHSL3, NIBAN2, NINJ1,
NIPAL3, NMT1, NNMT, NOTCH1, NPAS2, NR1D1, NR3C1, NRP1, NT5C2, NT5DC3, OR2V2, OSBPL9, OSR1, P4HB, PACSIN2, PANK3, PARD3, PARD6B, PCDHGC5, PDE4B, PDE4D, PDE6A, PDGFC, PDLIM5, PDXK,
PECAM1, PEDS1, PEDS1-UBE2V1, PFKP, PGPEP1L, PHF20, PHLDA1, PHLDA3, PHLDB2, PHLPP1, PHYKPL, PIM3, PIP5K1A, PITPNC1, PKP1, PLAT, PLAU, PLD1, PLEC, PLEKHG3, PLIN2, PLLP, PLXNA1, PLXNA2, PLXNB1,
PLXNB2, PNMA8A, PNPO, PNPT1, POU5F1, POU5F1B, PPARGC1B, PPFIBP1, PPIF, PPL, PPP1R13L, PPP1R15B, PPP3CA, PPTC7, PRAG1, PRKAG2, PROSER2, PRR7, PRRC2B, PRX, PSAP, PSME4, PSPH, PTEN, PTK7,
PTMA, PTP4A1, PTPN14, PWWP2B, PXDN, PXN, PYGB, PYM1, RAB10, RAB26, RAB4A, RAD51B, RAI1, RAMP1, RAP2B, RARA, RASA2, RASSF10, RBBP8, RBMS1, RCC1, RCSD1, REEP3, RFX3, RGS3,
RHOBTB2, RIPOR2, RNF145, RNF19B, RNF43, RNF44, RNH1, ROCK2, ROR1, ROS1, RPL10A, RPL37A, RPL37AP8, RPS16, RREB1, RRM2, RTN4, RUNX1, RXRA, S100A10, S100A16, S100A2, SACK1C, SACK1G, SAP30L,
SAT1, SBNO2, SCD, SCHIP1, SCNN1A, SDC1, SDC4, SEC14L1, SELPLG, SEMA4B, SERP2, SERTAD2, SETD5, SFN, SFRP1, SH2D6, SH3BP4, SH3PXD2A, SH3PXD2B, SH3RF1, SH3TC2, SHC1, SHF, SIK1, SIPA1L3,
SLC16A3, SLC16A5, SLC1A5, SLC22A5, SLC25A18, SLC25A25, SLC25A51, SLC25A52, SLC29A3, SLC30A1, SLC35F2, SLC38A2, SLC3A2, SLC45A1, SLC47A1, SLC47A2, SLC7A11, SLC7A5, SLC9A1, SMAD2, SMAD3, SMG9, SMIM19, SMIM3, SMOC1,
SMURF2, SNX33, SOCS6, SOWAHB, SP1, SPARC, SPHK2, SPIDR, SPOCK2, SPP2, SPRED2, SPRY4, SPTBN1, SPTSSA, SQOR, SREBF1, SREBF2, SRSF3, SSH1, ST3GAL4, ST3GAL5, STAT3, STAT4, STIM1, STOML1,
SULF2, SUPT7L, SVIL, SYNE2, SYPL1, SYT8, TACC2, TACSTD2, TANC1, TANGO6, TARBP1, TBC1D2, TBC1D7, TBC1D8, TBL1XR1, TCF7, TCF7L2, TEAD1, TENT5B, TET3, TEX2, TFAP2C, TFCP2L1, TGFA, TGFBR2,
TGIF1, THADA, THSD4, TKT, TM4SF1, TMBIM1, TMED10, TMEM123, TMEM63A, TMTC1, TNFAIP8, TNFRSF10A, TNFRSF10B, TNFRSF10C, TNFRSF10D, TNFRSF1A, TNIP1, TNRC18, TNS4, TOB1, TOM1L2, TOP1, TPM4, TPRG1, TPTEP2-CSNK1E,
TRA2B, TRAF3IP2, TRAK1, TRIB1, TRIB2, TRIB3, TRIM29, TRIM8, TRIOBP, TRPS1, TSC22D3, TSKU, TSPAN14, TXNIP, UBALD2, UBC, UBE2H, UNK, UPP1, USP39, USP4, UTP25, VASP, VPS37B, WASF2,
WBP2, WDFY2, WDSUB1, WWTR1, XDH, XPNPEP1, YWHAQ, ZBTB16, ZBTB7A, ZC3H12A, ZC3H4, ZFP36, ZFP36L1, ZFP36L2, ZMIZ1, ZMYND8, ZNF217, ZNF267, ZNF462, ZNF488, ZNF750, ZNF836, ZNF841
